Organism: Homo sapiens
Source: Harmonizome dataset CTD Gene-Disease Associations
Set type: disease
Association: gene-disease associations by manual literature curation
Measurement: association by literature curation

Genes (65):
- C8B (complement C8 beta chain)
- ZAP70 (zeta chain of T cell receptor associated protein kinase 70)
- DNMT3B (DNA methyltransferase 3 beta)
- FCN3 (ficolin 3)
- C4A (complement C4A (Chido/Rodgers blood group))
- LEPR (leptin receptor)
- C1QB (complement C1q B chain)
- CD36 (CD36 molecule (CD36 blood group))
- CD3E (CD3 epsilon subunit of T-cell receptor complex)
- CACNA1C (calcium voltage-gated channel subunit alpha1 C)
- C9 (complement C9)
- C3 (complement C3)
- CFH (complement factor H)
- CFD (complement factor D)
- C5 (complement C5)
- C8A (complement C8 alpha chain)
- EPG5 (ectopic P-granules 5 autophagy tethering factor)
- AKR1C1 (aldo-keto reductase family 1 member C1)
- TIMP1 (TIMP metallopeptidase inhibitor 1)
- CYP1A2 (cytochrome P450 family 1 subfamily A member 2)
- IER3 (immediate early response 3)
- CYP1B1 (cytochrome P450 family 1 subfamily B member 1)
- ESR1 (estrogen receptor 1)
- RHOC (ras homolog family member C)
- NDC80 (NDC80 kinetochore complex component)
- PAH (phenylalanine hydroxylase)
- NQO1 (NAD(P)H quinone dehydrogenase 1)
- CYP1A1 (cytochrome P450 family 1 subfamily A member 1)
- PFKFB1 (6-phosphofructo-2-kinase/fructose-2,6-biphosphatase 1)
- LGALS1 (galectin 1)
- AR (androgen receptor)
- FREM1 (FRAS1 related extracellular matrix 1)
- CA3 (carbonic anhydrase 3)
- AHR (aryl hydrocarbon receptor)
- EPHX1 (epoxide hydrolase 1)
- ITGA2 (integrin subunit alpha 2)
- AREG (amphiregulin)
- NUPR1 (nuclear protein 1, transcriptional regulator)
- ERBB2 (erb-b2 receptor tyrosine kinase 2)
- UGT1A6 (UDP glucuronosyltransferase family 1 member A6)
- ZNF132 (zinc finger protein 132)
- SPTBN2 (spectrin beta, non-erythrocytic 2)
- MOXD1 (monooxygenase DBH like 1)
- CLDN17 (claudin 17)
- CYP2E1 (cytochrome P450 family 2 subfamily E member 1)
- CXCL8 (C-X-C motif chemokine ligand 8)
- COL4A6 (collagen type IV alpha 6 chain)
- SEMA6A (semaphorin 6A)
- CELSR2 (cadherin EGF LAG seven-pass G-type receptor 2)
- TLN2 (talin 2)
- GSTM1 (glutathione S-transferase mu 1)
- VLDLR (very low density lipoprotein receptor)
- GCK (glucokinase)
- NFKBIA (NFKB inhibitor alpha)
- IL6 (interleukin 6)
- GABRD (gamma-aminobutyric acid type A receptor subunit delta)
- CD53 (CD53 molecule)
- CAT (catalase)
- CYB5A (cytochrome b5 type A)
- VAV3 (vav guanine nucleotide exchange factor 3)
- SLCO3A1 (solute carrier organic anion transporter family member 3A1)
- CD48 (CD48 molecule)
- JUN (Jun proto-oncogene, AP-1 transcription factor subunit)
- VAT1 (vesicle amine transport 1)
- INMT (indolethylamine N-methyltransferase)

Gene set: Immunologic Deficiency Syndromes
Link: http://ctdbase.org/detail.go?type=disease&acc=MESH:D007153
